SMC1B (structural maintenance of chromosomes 1B)
Homo sapiens, ChIP-Atlas target genes

Method: ChIP-seq peaks within 5 kb of the transcription start site, averaged over public experiments; at most 1,000 genes are listed

Genes ranked by mean peak score (856):
FRG2C, DUX4, FRG2, MTRNR2L1, CEBPE, FOXC2, CCDC83, REN, UPK2, CIMIP5, COMTD1, PLCD3, ACBD4, EFHD1, BAIAP2, ASB6, NANOS3, DHX8, WDR38, KCNK17, SLC45A1, CHRNB3, CEMIP, NSG2, GRM4,
FES, RASL12, KBTBD13, SOST, COL1A1, DPF1, TMEM82, WNT10A, PPP1R1B, KISS1R, ARID3A, GPR37L1, SCNN1G, MAFB, STEAP1, PAFAH2, TNFRSF21, AHCYL1, PPARD, CD24, GBX1, POU2F2, PKD1L1, ALAD, NNMT,
POU2F3, OSR1, LTF, WDR18, ISLR2, IGF2, MYO15B, HOXC8, MARK2, DIP2B, FGF1, MYOZ1, CNTFR, CEACAM5, PPP1R3C, TLCD1, NEK8, POFUT2, PSMD6, TDRD7, GRIK4, MICAL2, ERLIN2, NEURL3, TSPAN32,
C11orf21, AKAP12, KRT28, MYLK2, ABTB2, POLR2J2, GRPEL1, HGFAC, LINGO1, INS, GPR3, CRB2, LRIG1, GABRR3, GADD45B, BOD1, MGAT5B, SLC60A2, DUOXA2, DUOXA1, DUOX2, CIBAR2, SEMA7A, LSM11, TTC39A,
TIMCC, ATMIN, PICK1, IGSF8, CPNE5, RAET1G, NTRK2, KIF26A, C1QBP, DLX5, SIGLEC10, LACTBL1, IRGM, ERVH48-1, LRFN3, GRIN3B, UNC93A, LRIG2, DLX3, PLXNA2, PERP, ARL4C, RTN4RL2, STH, BLOC1S4,
TPBGL, FMNL1, TCF7L1, CAPN2, ARHGAP22, ABCC3, FAM86B1, NR4A1, GGT5, CNNM2, TIMM22, MRO, CCR7, RET, MYO7A, FOXD2, CDX1, DLX2, BCAR1, PDGFRA, HAP1, CBLL1, SLC7A8, RNF212B, SNRPE,
NBN, CCDC73, C4BPB, IL17B, LOC400499, CR1, ANKRD39, PLEKHA6, MYCN, HES3, DAZL, CCDC85A, TMEM191C, PERM1, MRGPRG, IGLL5, CNEP1R1, CDC73, FMNL3, DTWD2, C17orf78, BCR, PPY, EIF3F, NHERF2,
NPW, EPHB1, CEACAM6, ANKRD36B, MYCL, INHBB, ELF5, DUSP13B, HSD3B7, IL3, EFHC1, FOXL1, RORC, PPM1F, C2CD4D, PDIA6, AHCY, B9D1, SNAI1, MTFMT, OLFML2A, NR6A1, GALNT15, TRAPPC3, RAMP3,
ART4, SEPTIN5, MYBPC3, CRYBG1, CDC20B, ZNF385A, CRKL, PGBDF, MRPL38, CCDC200, RPL26, NOTUM, URAD, UCN, INPP4B, IL6, PRDM8, TIPARP, PPP1R3B, CLTB, PMPCB, DHRS13, ZNF3, XXYLT1, PSMD3,
HINT3, XIRP1, SGCA, PLXNA4, DPYSL5, KLRD1, IL26, PLK2, CYP26B1, CNP, TSLIG3C, IHH, RAE1, FAM43A, SCRN2, C3orf49, OLFM1, STK17A, ATP8A2, SSBP1, MRPL17, SHROOM3, NPC1, CHMP7, C1QC,
XCL1, NFASC, GPR142, XYLB, TRPM5, PRND, SF3A2, RAD51D, PLEKHJ1, FNDC8, HAO1, SAMD5, LPIN3, FIBCD1, ARRDC3, NECAB2, ITLN2, RPL18A, HAPLN1, TCP11, EGFLAM, CCDC182, RAD52, RUNX1, RFESD,
GGTLC3, RHBDF2, ELAPOR1, EFNA5, CFAP276, NFAM1, CENPS-CORT, CENPS, WNT7B, UROC1, DRD1, CHST13, SOX2, ALDH1A2, CYP1B1, TNFAIP3, RGS9, TSEN2, TFAP2B, RSAD1, ARRDC2, AMHR2, SLC39A13, SHOC1, SEMA3B,
RXFP3, MUC12, CCDC175, TRABD2B, MYOZ3, GNAT1, DST, COX4I2, CASQ1, RBPJL, PCDH12, MATN4, GNAI2, CDKN1C, APOBEC4, DMAP1, HIC2, GGTLC2, PSORS1C2, MGAT5, FBXO43, CLDN11, TEDDM1, GLUL, CCND3,
REG4, NPIPB9, NCF4, MXRA7, ADRM1, OR51D1, GSTT2B, GSTT2, FEV, DDT, THBS1, OR2V2, LTBP2, CRTAM, STK31, SPATA20, PDLIM7, GATD3B, GATD3, C1QTNF9B, ARL4D, AMZ1, ST18, SLC14A1, FNDC5,
SLC9A4, KCNMA1, DHRS3, SPA17, SIAE, SDF2L1, RGS3, KCTD14, CASQ2, SLC25A48, CAMTA1, SLC35E2A, FXN, TIMP3, KCNH1, HSD17B14, EPHB3, COXFA4L3, MOB3B, DNPH1, CCDC80, PTPRF, PARM1, TEX9, SLC22A11,
SDAD1, RFX7, PEX26, FCRL6, SCARF1, RILP, NUAK2, PCDHA11, SLC27A1, SAXO1, LOC105372440, GAA, LINC02907, ZBTB2, SOCS3, SMU1, KRTAP5-6, SMNDC1, ERN1, TRMT2A, RANBP1, HNRNPUL1, FBXO9, CILK1, AHDC1,
TAOK3, SUDS3, OTOA, NOP53, CLUL1, OPN5, HOXD13, HOXD12, GLTP, EIF3C, STIM1, PXN, OR2L13, OR2AJ1, GPRC5B, FGFBP3, APMAP, RASGEF1B, GLI2, CCDC110, SLC25A51, PGLYRP4, MYOM3, HEATR1, BAIAP2L2,
ZNF839, CIMAP2, HECTD4, GLDN, GINS4, ARHGAP23, UNG, TRIM40, RBM45, POLR2J3, PDE11A, EHD2, ALKBH2, ABR, TFAP2E, SRGAP1, SLC29A3, HAX1, FABP6, CEBPD, ATP5MC2, SFTPA2, LRRC14B, HOXB5, HOXB3,
BSND, AK1, WNT11, PRSS54, NTMT1, COL23A1, CNTN5, CEACAM8, PTGR1, PLA2G4C, KIFC1, EIF5AL1, CARM1, TMPRSS7, ANKRD53, ZNF782, DDR1, CATSPERG, TPD52L1, RRP1, POLR3E, PDK2, OR2A14, NRXN2, MAML2,
INKA1, DTX4, CDHR4, KCNK9, CELA1, ADAMTS1, PHLDA2, ARMC7, YBX2, RASD1, PDZD9, LOXHD1, ARTN, UNC5B, NHERF1, NPFF, MUC1, LY6G5C, LAT2, DUSP8, CEBPB, ACHE, NKAIN2, MCHR1, CCR4,
CFAP410, USH1G, TMIE, TMC7, PARL, P2RX2, OTOP2, MYO1D, MN1, LRCOL1, KCNB1, IPO13, HTRA3, CSMD3, ATG16L1, UVSSA, NCKIPSD, CPED1, AHSG, TBPL2, SLC26A5, PSG4, PIGZ, IGSF10, TMEM158,
SLC2A9, PLCL1, NOS3, CACNA1S, BUB1B-PAK6, ASCL5, TLCD3B, SSBP4, PLEKHG5, MAP2, AHCYL2, NSFL1C, NOL11, MYOF, HIC1, CLU, VPS18, TMEM132B, SPI1, SLC4A9, NDUFAF6, IP6K3, CBARP, BOLA3, ATP5F1D,
UBE3D, IFT46, GET1, DOP1A, CITED2, BARHL2, ADAMTS16, POMGNT1, FNDC1, FICD, DESI2, ALDH7A1, ZAP70, VPS36, SAXO4, OR51V1, OLFML3, NFE2, MYL12A, FAM90A1, CKAP2, CCDC42, ANKRD46, AIFM3, STARD10,
METTL8, GPATCH8, GNB2, DCAF17, DAPK2, CDKN2B, TMEM106C, THBS3, PLA2G1B, MTX1, KCNE2, ZDHHC2, VARS1, PRPH2, NES, NEDD4L, FIMP1, AAAS, TMEM198, SYBU, SNX18, EPHA4, CHPF, BDNF, NDUFA6,
FAT4, DHX16, C20orf203, TPH2, SEC14L5, RIPPLY3, GOSR1, BRPF3, STAT4, SDC3, GSTA4, FAM169BP, ANKRD36, SNAI2, SMIM29, NUP214, LRRD1, GADD45G, FAAP20, CHRM4, CEP70, ANAPC1, PDLIM2, LURAP1L, GPR160,
COPG1, TMEM184A, INTS7, DTL, COL1A2, ANKAR, SCN2B, MAP3K7CL, FYB2, ARFGAP2, VTA1, NMBR, GAD1, CLPB, CERCAM, RAI1, ID2, ALOX15B, UPK3BL1, FAAP24, CEP89, SCAP, PID1, KLC3, FEM1A,
EPGN, CHI3L2, BRF2, RARS1, NUDT17, KLK10, DCXR, WNT9A, PTGER1, GMPS, FABP7, ELN, CCDC71L, ANKRD36C, PSMF1, PRKAB2, NKX3-2, GSE1, FAM131C, ELF3, CHD1L, NPAS1, IBA57, GIMD1, DIRAS2,
CPZ, BCAS4, TMCC2, TCTN3, CST9, SPMIP4, VSIG10L, TAGAP, RRAGA, RBIS, PSMB7, NDUFS7, MET, INHBA, GPC1, ABCC5, GIMAP8, EDAR, CYREN, COL26A1, AP3S2, RRM2B, RADIL, MAP1LC3C, GLYATL1,
ENTREP3, CDKL4, ADRA2A, TMEM250, OMA1, LUC7L2, FMC1-LUC7L2, FMC1, FAM220A, DAB1, ULBP3, SPSB1, SCAF1, RRAS, MXD1, BASP1, YJEFN3, TRAPPC5, RABIF, PRDM1, PPP6R2, MCEMP1, APOA1, TMEM102, FGF11,
B3GLCT, B3GAT2, ZBTB37, SPRTN, RABGAP1L, PIGC, MTA3, KCNG3, GCG, EXOC8, AXDND1, TSSC4, STAT6, MIEN1, HLCS, ST6GALNAC4, SLC9A2, SF3A3, NRCAM, NOB1, NME3, MRPS34, EPHB6, EME2, TMEM52,
RPEL1, MAPK1, MAFA, FBXL12, CALML6, AP5S1, SCUBE1, NTN5, KCNJ9, HNRNPH1, CASTOR1, TSPAN1, TPR, PIK3R3, P3R3URF-PIK3R3, P3R3URF, OXTR, ODR4, GNAI3, TGFA, H4C11, RAPGEF4, TMIGD3, SNAP29, PI4KA,
DENR, CCL1, CC2D1B, BAG6, APOM, ADORA3, PLEKHG2, SH2D6, KLHL27, HOXA13, XTBD1, ZNFX1, SMARCC2, RTL10, RPS26, PHLPP1, KCNC1, HS3ST3B1, GNB1L, EXOG, EGR2, ASF1B, SCAI, ELL, CKB,
TGM2, PTK6, SRF, BAIAP2L1, UNC119, PSD3, POGZ, USP17L22, USP17L20, TOMM6, PLXDC1, HS1BP3, F2R, CC2D2A, AQP7, NPY1R, COQ8A, LDAF1, DNAH3, TRIM46, KRTCAP2, KIFBP, TFE3, SOCS1, SLC17A7,
CYP17A1, THAP7, DCLRE1B, AP4B1, GUK1, SLC35E4, ICE1, ANKRD62, ACOT7, PREP, COL9A2, CFAP73, ZNF354A, SRCAP, PHF19, LOC730183, ZSCAN31, DNAJC22, SLC35B1, NPAT, ATM, TOR2A, TGFB3, IFT43, TRADD,
MESP1, FBXL8, B3GNT9, PRDX1, TMEM39B, SLC25A19
